Organism: Homo sapiens
Source: Harmonizome dataset HuBMAP ASCT+B Augmented with RNA-seq Coexpression
Set type: cell type
Association: gene-cell type associations from curated genetic association studies
Measurement: association by various assays and literature curation

Genes (10):
AQP3, CCR6, FOXP3, IL7R, LTB, NCOR2, TIGIT, TNFRSF25, TNFRSF4, TRAT1

Set: Bone marrow_CT2_T regulatory
